# replication fork processing

Organism: Gallus gallus
Source: Gene Ontology annotations
Aspect: biological process
Evidence codes: IBA biological aspect of ancestor; IEA electronic annotation; IMP mutant phenotype; ISS sequence or structural similarity

The process in which a DNA replication fork that has stalled is restored to a functional state and replication is restarted. The stalling may be due to DNA damage, DNA secondary structure, bound proteins, dNTP shortage, or other causes.

Genes annotated directly (5):
- ETAA1 (Ewing tumor associated antigen 1): involved in, IBA
- CENPX (centromere protein X): involved in, IBA
- MMS22L (MMS22 like, DNA repair protein): involved in, IEA; IBA; ISS
- PRIMPOL (primase and DNA directed polymerase): involved in, ISS; IBA; IEA
- FBXO18 (F-box protein, helicase, 18): involved in, IMP PMID:17283053; IBA; IEA

Genes annotated directly: involved in, IEA (18):
- BLM (Bloom syndrome RecQ like helicase)
- BOD1L1 (biorientation of chromosomes in cell division 1 like 1)
- CDK9 (cyclin dependent kinase 9)
- DDX11 (DEAD/H-box helicase 11)
- DONSON (downstream neighbor of SON)
- EXD2 (exonuclease 3'-5' domain containing 2)
- FANCM (Fanconi anemia complementation group M)
- NUCKS1 (nuclear casein kinase and cyclin dependent kinase substrate 1)
- PCNA (proliferating cell nuclear antigen)
- POLQ (DNA polymerase theta)
- RAD51 (RAD51 recombinase)
- RFWD3 (ring finger and WD repeat domain 3)
- RTEL1 (regulator of telomere elongation helicase 1)
- TIMELESS (timeless circadian clock)
- TIPIN (TIMELESS interacting protein)
- WRN (Werner syndrome RecQ like helicase)
- XRCC3 (X-ray repair cross complementing 3)
- ZRANB3 (zinc finger RANBP2-type containing 3)

Genes annotated directly: involved in, IBA; IEA (7):
SMARCAL1, CENPS, ATRX, EME1, EME2, TRAIP, GEN1

Further genes annotated to more specific terms (9):
- NBN (nibrin)
- RBBP8 (RB binding protein 8, endonuclease)
- EXO1 (exonuclease 1)
- PARP1 (poly(ADP-ribose) polymerase 1)
- RAD50 (RAD50 double strand break repair protein)
- DNA2 (DNA replication helicase/nuclease 2)
- MRE11 (MRE11 homolog, double strand break repair nuclease)
- SAMHD1 (SAM and HD domain containing deoxynucleoside triphosphate triphosphohydrolase 1)
- BRCA2 (BRCA2, DNA repair associated)

Identifier: GO:0031297
Synonyms: collapsed replication fork processing; recovery from replication fork arrest; recovery from replication fork stalling
Parent terms: is a DNA-templated DNA replication maintenance of fidelity
Child terms with annotated genes: replication fork reversal (3); DNA strand resection involved in replication fork processing (6); mitotic recombination-dependent replication fork processing (2)
